Set: PMC6855049 F6
Species: Homo sapiens
Database: Enrichr library PFOCR Pathways 2023
Study: PMC6855049
Set type: genes read from a pathway figure of a published paper
Resource: https://pfocr.wikipathways.org/

Genes (11):
- TNF (tumor necrosis factor)
- GRB2 (growth factor receptor bound protein 2)
- SRC (SRC proto-oncogene, non-receptor tyrosine kinase)
- TRAF6 (TNF receptor associated factor 6)
- GSK3B (glycogen synthase kinase 3 beta)
- JUND (JunD proto-oncogene, AP-1 transcription factor subunit)
- ATF2 (activating transcription factor 2)
- RXRA (retinoid X receptor alpha)
- CDC42 (cell division cycle 42)
- MYC (MYC proto-oncogene, bHLH transcription factor)
- TAB2 (TGF-beta activated kinase 1 (MAP3K7) binding protein 2)
